# Behavioral variant of frontotemporal dementia

Organism: Homo sapiens
Source: Orphanet rare diseases and associated genes

Behavioral variant of frontotemporal dementia (bv-FTD) is a form of frontotemporal dementia (FTD), characterized by progressive behavioral impairment and a decline in executive function with frontal lobe-predominant atrophy.

Associated genes (9):
- C9orf72 (C9orf72-SMCR8 complex subunit): major susceptibility factor, PMID:23597030 PMID:23392204
- CHMP2B (charged multivesicular body protein 2B): major susceptibility factor, PMID:22355793 PMID:23597030
- GRN (granulin precursor): major susceptibility factor, PMID:23597030 PMID:23392204
- MAPT (microtubule associated protein tau): major susceptibility factor, PMID:23597030
- PSEN1 (presenilin 1): disease-causing germline mutation(s), PMID:11094121
- SQSTM1 (sequestosome 1): disease-causing germline mutation(s), PMID:24042580
- TMEM106B (transmembrane protein 106B): major susceptibility factor, PMID:27543298 PMID:21614538
- TREM2 (triggering receptor expressed on myeloid cells 2): major susceptibility factor, PMID:24139279 PMID:25042114
- VCP (valosin containing protein): major susceptibility factor, (not yet assessed) PMID:23597030

Identifier: ORPHA:275864
Parent terms: is a Frontotemporal dementia; is a Frontotemporal neurodegeneration with movement disorder
